# ARGIPRESTOCIN

Organism: Homo sapiens
Source: DGIdb

Targets (4):
- AVPR1A (arginine vasopressin receptor 1A): agonist; GuideToPharmacology
- AVPR1B (arginine vasopressin receptor 1B): agonist; GuideToPharmacology
- AVPR2 (arginine vasopressin receptor 2): agonist; GuideToPharmacology
- OXTR (oxytocin receptor): agonist; GuideToPharmacology
